Organism: Homo sapiens
Source: DoRothEA, low-confidence levels D and E
Confidence scale: A (highest, curated) to E (lowest, predicted from motifs or co-expression)

Confidence E, positive mode of regulation (30):
- FASTKD3 (FASTK mitochondrial RNA regulator 3)
- FBXO5 (F-box protein 5)
- LIPT1 (lipoyltransferase 1)
- MTERF3 (mitochondrial transcription termination factor 3)
- NDUFAF7 (NADH:ubiquinone oxidoreductase complex assembly factor 7)
- SNIP1 (Smad nuclear interacting protein 1)
- SRSF7 (serine and arginine rich splicing factor 7)
- USPL1 (ubiquitin specific peptidase like 1)
- ZNF14 (zinc finger protein 14)
- ZNF140 (zinc finger protein 140)
- ZNF181 (zinc finger protein 181)
- ZNF184 (zinc finger protein 184)
- ZNF189 (zinc finger protein 189)
- ZNF200 (zinc finger protein 200)
- ZNF225 (zinc finger protein 225)
- ZNF230 (zinc finger protein 230)
- ZNF263 (zinc finger protein 263)
- ZNF281 (zinc finger protein 281)
- ZNF419 (zinc finger protein 419)
- ZNF473 (zinc finger protein 473)
- ZNF502 (zinc finger protein 502)
- ZNF543 (zinc finger protein 543)
- ZNF547 (zinc finger protein 547)
- ZNF549 (zinc finger protein 549)
- ZNF570 (zinc finger protein 570)
- ZNF585B (zinc finger protein 585B)
- ZNF597 (zinc finger protein 597)
- ZNF613 (zinc finger protein 613)
- ZNF614 (zinc finger protein 614)
- ZNF830 (zinc finger protein 830)

Transcription factor: ZNF222 (zinc finger protein 222)
